Set: Abnormal Cell Physiology MP:0005621
Species: Mus musculus
Database: Enrichr library MGI Mammalian Phenotype Level 4 2024
Set type: genes associated with a phenotype
Resource: http://www.informatics.jax.org/

Genes (261):
Lrpap1 Dph1 Irak1 Ercc6l Bace1 Hif1an Mbtps1 Pfn2 P2rx7 Hgs Fanca SULT1D1P Mtss1 Stim2 Wdpcp Vim Tdrd5 Phip Cbx8 Snapin Dnm1l Pten Hsph1 Cdk5rap1 Pitrm1
Bub1b Rhob Faap20 Scarf1 Bcar1 Atat1 Rigi Sult1a1 Fbln7 Zmpste24 Arnt2 Ccne1 Samhd1 Slc25a25 Ngly1 Usp4 Ern1 Rbmxl2 Alkbh1 Zfand2a Eif4ebp1 Slco2a1 Tdrkh Sod2 Dnm2
Atmin Scamp1 Rassf1 Setd1a Casp9 Syt7 F2r Trip11 Nqo1 Zc3hav1 Pms2 Stub1 Xpa Rtel1 Ep300 Aifm1 Picalm Mpi Cd44 Bst2 Cda Atad5 Ptpn13 Brip1 Xrcc6
App Pik3ca Rbbp4 Map4k5 Nxn Hspg2 Pmm2 Eps8 Glrx Rad54l Mapk14 Ikbkb Lig4 Noa1 Ap2m1 Slc26a2 Ncoa6 Htatip2 Pex7 Rpl24 Itpr1 Fen1 Hmgn1 Xrcc4 Pml
Appl2 Igf2bp1 Ercc2 Ube4b Sptan1 Chmp5 Prdx3 Clp1 Lats1 Kif18a Ptk2 Cdkn2a E2f2 Pabpc1l Eif6 Cpap B4galt6 Shh Eif2ak2 Mettl8 Panx1 METTL2A Wrn Appl1 Ltbp4
Apbb1 Smg1 Gopc Cdkn2b E2f3 Pgp Mdm4 Sall4 Tut4 Hspa1b Pik3r4 Dkc1 Nfkbia THUMPD3-AS1 Trp53bp1 Mia3 Slc1a2 Ppp1r15a Prdm11 Stk11 Dot1l Brca2 Mdm2 Slc7a1 Ash2l
Lmna Hsd17b12 Pdia3 Trp53 Pink1 Arfrp1 Muc2 Sirt3 Ttbk2 Ncstn Ttll5 Eif2ak3 Cdkn1a Lmx1a Orai1 Chuk Oma1 Jak2 Slc27a2 Xpc Atp7a Calr Mbd4 Derl2 Mad1l1
Lin28a Htt Hus1 Zbtb32 Rbm47 Nnt Thap11 Chek2 Mettl6 Med24 Shc1 Slc15a2 Clcn5 Stat1 Stc2 Map3k15 Cysltr1 Pmp22 Cul1 Cert1 Itgb1 Qtrt1 Arid3a Ccdc47 Ctbs
Fgfr4 Ksr1 Tent2 Bace2 Ercc6 Mthfd1 Brpf1 Eef2 Pip5k1c Fmn1 Itpa Gadd45a Itga4 Ube2o Snx27 Smurf2 Trpm7 Cimap3 Clasp2 Lamp2 Hspa1a S1pr3 Ehmt2 Ehd1 Mnt
Piwil2 Mad2l1 Tab1 Ing2 Ryr1 Ing1 Gria2 Sv2a Dad1 Cpeb4 Eif4e Cdk2ap1 Flnb Icam1 Atf6 Ccm2 Ncoa3 Traf2 Adar Apc Sgms2 Gadd45g Fkbp8 Peli3 Mir34a
Ifih1 Mxi1 Slc9a9 Stim1 Cdkal1 Rps6 Tax1bp1 Slc12a6 Zc3h12a Ptpra Arrdc1
